# Dppa2 (developmental pluripotency associated 2) (part 1 of 3)

Organism: Mus musculus
Source: TFLink, small- and large-scale evidence

Targets (10579):
1110004F10Rik, 1600014C23Rik, 1700001O22Rik, 1700003F12Rik, 1700018B08Rik, 1700020L13Rik, 1700020N01Rik, 1700028K03Rik, 1700029H14Rik, 1700128F08Rik, 1810010H24Rik, 1810024B03Rik, 1810049J17Rik, 2010109A12Rik, 2010315B03Rik, 2200002D01Rik, 2210016L21Rik, 2310009B15Rik, 2310022A10Rik, 2310061I04Rik, 2510039O18Rik, 2610042L04Rik, 2700049A03Rik, 2810408A11Rik, 3110070M22Rik,
3110082J24Rik, 4930404H24Rik, 4930408O17Rik, 4930444P10Rik, 4930447C04Rik, 4930503B20Rik, 4930503L19Rik, 4930507D05Rik, 4930518I15Rik, 4930519G04Rik, 4930519P11Rik, 4930522L14Rik, 4930523C07Rik, 4930524J08Rik, 4930544D05Rik, 4930553M12Rik, 4930558K02Rik, 4930579F01Rik, 4931422A03Rik, 4931429L15Rik, 4933408J17Rik, 4933424G06Rik, 4933427D14Rik, 4933428G20Rik, 5730507C01Rik,
5730522E02Rik, 5730596B20Rik, 6330409D20Rik, 6430550D23Rik, 6820408C15Rik, 8030441M13Rik, 8030474K03Rik, 9030612E09Rik, 9030624G23Rik, 9130213A22Rik, 9230112D13Rik, 9430015G10Rik, 9530068E07Rik, A130057D12Rik, A230052G05Rik, A330017A19Rik, A430033K04Rik, A4galt, A530084C06Rik, A730015C16Rik, A730061H03Rik, A730071L15Rik, A930002H24Rik, A930033H14Rik, AA474408,
Aaas, Aacs, Aadat, Aagab, Aak1, Aanat, Aar2, Aars1, Aars2, Aarsd1, Aasdh, Aasdhppt, Aatk, AB124611, Abca12, Abca14, Abca16, Abca17, Abca2, Abca3, Abca4, Abca5, Abca7, Abcb10, Abcb1b,
Abcb4, Abcb6, Abcb8, Abcb9, Abcc1, Abcc10, Abcc12, Abcc3, Abcc4, Abcc5, Abcc6, Abcc8, Abcc9, Abcd1, Abcd3, Abcd4, Abce1, Abcf1, Abcf2, Abcf3, Abcg1, Abcg2, Abcg3, Abcg4, Abcg8,
Abhd10, Abhd11, Abhd12, Abhd14a, Abhd14b, Abhd15, Abhd16a, Abhd17a, Abhd17b, Abhd18, Abhd4, Abhd5, Abhd8, Abi3, Abitram, Abl1, Abl2, Ablim1, Ablim2, Abr, Abra, Abraxas1, Abtb3, Acaa1a, Acaa1b,
Acaa2, Acaca, Acad11, Acad12, Acad8, Acad9, Acadl, Acads, Acadsb, Acadvl, Acan, Acap1, Acap3, Acat2, Acat3, Acbd4, Acbd6, Accs, Acd, Ace, Acer2, Ache, Acin1, Ackr2, Ackr3,
Aco1, Aco2, Acot1, Acot11, Acot12, Acot13, Acot4, Acot7, Acox1, Acp1, Acp3, Acp5, Acp6, Acrbp, Acsf2, Acsf3, Acsl1, Acsl3, Acsl4, Acsl6, Acss1, Acss2, Acss3, Acta1, Actb,
Actg1, Actg2, Actl6a, Actl6b, Actl7b, Actn1, Actn3, Actn4, Actr10, Actr1b, Actr2, Actr3, Actr3b, Actr5, Actrt3, Acvr1, Acvr1c, Acvr2a, Acvrl1, Acy1, Acy3, Acyp1, Adad1, Adad2, Adam11,
Adam12, Adam15, Adam17, Adam18, Adam2, Adam22, Adam23, Adam3, Adam32, Adam33, Adam9, Adamts1, Adamts10, Adamts12, Adamts14, Adamts16, Adamts18, Adamts19, Adamts20, Adamts3, Adamts4, Adamts7, Adamts8, Adamts9, Adamtsl2,
Adamtsl3, Adamtsl4, Adamtsl5, Adap1, Adar, Adarb1, Adat3, Adck1, Adck2, Adck5, Adcy1, Adcy3, Adcy7, Adcy9, Adcyap1r1, Add1, Add3, Adgb, Adgra1, Adgra2, Adgra3, Adgrb1, Adgrb2, Adgrb3, Adgre5,
Adgrf3, Adgrg1, Adgrg2, Adgrg6, Adgrl1, Adgrl2, Adgrl3, Adgrl4, Adgrv1, Adh5, Adhfe1, Adi1, Adipor1, Adipor2, Adk, Adm2, Adnp, Ado, Adora1, Adora2b, Adpgk, Adprh, Adprhl1, Adprm, Adprs,
Adra1a, Adra1b, Adra1d, Adra2b, Adrb1, Adrb2, Adrm1, Adsl, Adss1, Adss2, Aebp1, Aebp2, Aen, Afap1, Afap1l1, Afap1l2, Afdn, Aff1, Aff2, Afg1l, Afg2a, Afg3l1, Afg3l2, Aga, Agap1,
Agap3, Agbl2, Agbl3, Agbl5, Agfg1, Agk, Agl, Ago1, Ago2, Ago3, Ago4, Agpat2, Agpat3, Agpat4, Agpat5, Agps, Agrn, Agrp, Agtpbp1, Agtrap, Agxt, Ahctf1, Ahcy, Ahcyl1, Ahcyl2,
Ahdc1, Ahi1, Ahnak, Ahnak2, Ahrr, Ahsa1, Ahsa2, AI854703, AI987944, Aida, Aif1l, Aifm1, Aifm3, Aig1, Aimp1, Aimp2, Aip, Airim, Ajap1, Ak1, AK157302, Ak2, Ak3, Ak4, Ak6,
Ak8, Ak9, Akain1, Akap1, Akap10, Akap11, Akap13, Akap17b, Akap5, Akap7, Akap8, Akap9, Akip1, Akirin2, Akr1a1, Akr1b1, Akr7a5, Akt1, Akt1s1, Akt2, Akt3, Alad, Alas1, Alcam, Aldh16a1,
Aldh18a1, Aldh1a2, Aldh1a3, Aldh1b1, Aldh1l1, Aldh1l2, Aldh2, Aldh3a1, Aldh3a2, Aldh3b1, Aldh4a1, Aldh6a1, Aldh7a1, Aldh9a1, Aldoa, Alg1, Alg11, Alg12, Alg13, Alg2, Alg5, Alg8, Alg9, Alk, Alkal1,
Alkbh1, Alkbh2, Alkbh3, Alkbh4, Alkbh5, Alkbh7, Alms1, Alox12b, Alox12e, Alox5, Alox5ap, Alox8, Aloxe3, Alpk2, Alpk3, Alpl, Als2, Als2cl, Alyref, Alyref2, Amacr, Ambra1, Amdhd1, Amdhd2, Amer1,
Amer2, Amer3, Amfr, Amhr2, Amigo1, Amigo2, Amigo3, Ammecr1l, Amn, Amn1, Amot, Amotl1, Amotl2, Ampd2, Ampd3, Amt, Amz1, Amz2, Anapc10, Anapc11, Anapc13, Anapc2, Anapc4, Anapc5, Angel1,
Angel2, Angpt2, Angpt4, Angptl8, Ank, Ank1, Ank2, Ank3, Ankar, Ankef1, Ankhd1, Ankib1, Ankk1, Ankle1, Ankle2, Ankmy2, Ankra2, Ankrd12, Ankrd13a, Ankrd13b, Ankrd13c, Ankrd13d, Ankrd16, Ankrd17, Ankrd2,
Ankrd23, Ankrd24, Ankrd26, Ankrd28, Ankrd29, Ankrd33b, Ankrd34a, Ankrd34b, Ankrd35, Ankrd37, Ankrd39, Ankrd40, Ankrd44, Ankrd45, Ankrd50, Ankrd52, Ankrd54, Ankrd6, Ankrd60, Ankrd9, Anks1b, Anks3, Anks6, Anln, Ano1,
Ano2, Ano4, Ano6, Ano7, Ano9, Anp32a, Anp32b, Anp32e, Anpep, Antxr1, Antxr2, Antxrl, Anxa2, Anxa2r2, Anxa6, Anxa8, Aopep, Aox4, Ap1ar, Ap1g1, Ap1g2, Ap1m1, Ap1m2, Ap1s2, Ap2a1,
Ap2b1, Ap2m1, Ap3b1, Ap3b2, Ap3m1, Ap3m2, Ap3s2, Ap4b1, Ap4e1, Ap4m1, Ap5b1, Ap5m1, Ap5s1, Ap5z1, Apaf1, Apba1, Apba2, Apbb1, Apbb1ip, Apbb2, Apbb3, Apc, Apc2, Apcdd1, Aph1b,
Aph1c, Api5, Aplp2, Apmap, Apoa5, Apob, Apobec1, Apobec2, Apobec3, Apoc1, Apoc2, Apoh, Apol6, Apol7a, Apom, Apoo, App, Appl1, Appl2, Aprt, Aqp1, Aqp11, Aqp12, Aqp3, Aqp5,
Aqp6, Aqp9, Aqr, Arap1, Arap2, Arb2a, Arc, Arcn1, Areg, Arel1, Arf1, Arf2, Arf3, Arf4, Arf5, Arf6, Arfgap1, Arfgap2, Arfgef1, Arfgef2, Arfgef3, Arfip1, Arfip2, Arfrp1, Arg1,
Arg2, Arhgap1, Arhgap10, Arhgap11a, Arhgap12, Arhgap18, Arhgap20, Arhgap21, Arhgap22, Arhgap23, Arhgap24, Arhgap25, Arhgap26, Arhgap27, Arhgap29, Arhgap31, Arhgap33, Arhgap35, Arhgap39, Arhgap4, Arhgap42, Arhgap44, Arhgap45, Arhgap6, Arhgap8,
Arhgdia, Arhgdig, Arhgef1, Arhgef10, Arhgef10l, Arhgef11, Arhgef12, Arhgef15, Arhgef16, Arhgef19, Arhgef2, Arhgef26, Arhgef28, Arhgef37, Arhgef38, Arhgef39, Arhgef4, Arhgef40, Arhgef5, Arhgef6, Arhgef7, Arid1a, Arid1b, Arid2, Arid3b,
Arid3c, Arid4a, Arid5a, Arih1, Arih2, Ark2c, Ark2n, Arl1, Arl14ep, Arl15, Arl2bp, Arl3, Arl4a, Arl4c, Arl5b, Arl6, Arl6ip1, Arl6ip4, Arl6ip6, Arl8a, Armc10, Armc5, Armc6, Armc7, Armc8,
Armc9, Armcx4, Armcx5, Armh3, Armh4, Arnt, Arnt2, Arpc1a, Arpc1b, Arpc2, Arpc3, Arpc4, Arpp19, Arpp21, Arrb1, Arrb2, Arrdc3, Arsa, Arsb, Arsg, Arsk, Art3, Artn, Arv1, Arvcf,
Arxes1, Arxes2, Asah1, Asap1, Asap2, Asb10, Asb13, Asb2, Asb6, Asb7, Asb8, Ascc3, Ascl4, Ascl5, Ash1l, Ash2l, Asic1, Asic2, Asic3, Asic4, Asl, Asmt, Asns, Asnsd1, Aspa,
Asph, Asphd1, Asphd2, Aspscr1, Asrgl1, Ass1, Aste1, Asxl3, Asz1, Atad1, Atad2b, Atad3a, Atcay, Atf1, Atf3, Atf6b, Atf7, Atf7ip, Atf7ip2, Atg10, Atg101, Atg12, Atg13, Atg16l1, Atg16l2,
Atg2b, Atg4a, Atg4b, Atg4c, Atg4d, Atg5, Atg9a, Atg9b, Atic, Atl1, Atl2, Atl3, Atm, Atn1, Atoh7, Atoh8, Atosa, Atosb, Atp10d, Atp11a, Atp11c, Atp12a, Atp13a2, Atp13a3, Atp13a4,
Atp1a1, Atp1a3, Atp1b1, Atp1b3, Atp2a2, Atp2a3, Atp2b1, Atp2b2, Atp2b4, Atp2c1, Atp2c2, Atp4a, Atp5f1c, Atp5f1d, Atp5mc2, Atp5mc3, Atp5mf, Atp5pb, Atp5pd, Atp5pf, Atp5po, Atp6ap1, Atp6v0a2, Atp6v0b, Atp6v0e2,
Atp6v1a, Atp6v1b1, Atp6v1c2, Atp6v1d, Atp6v1e2, Atp6v1f, Atp6v1g2, Atp7a, Atp7b, Atp8a1, Atp8a2, Atp8b1, Atp8b2, Atp8b3, Atp9a, Atp9b, Atpaf1, Atpaf2, Atpsckmt, Atraid, Atrip, Atrn, Atrnl1, Atrx, Atxn1,
Atxn10, Atxn2, Atxn2l, Atxn7l1, Atxn7l2, Atxn7l3b, AU015836, AU041133, Auh, Aunip, Aup1, Aurka, Aurkaip1, Aurkc, Auts2, Aven, Avl9, Avp, Avpr1b, AW554918, Axdnd1, Axin1, Axin2, Axl, AY074887,
Azi2, Azin1, Azin2, B230104I21Rik, B230307C23Rik, B3galnt1, B3galnt2, B3galt1, B3galt5, B3galt6, B3gat1, B3gat2, B3glct, B3gnt7, B4galnt1, B4galnt2, B4galnt3, B4galnt4, B4galt1, B4galt2, B4galt3, B4galt4, B4galt5, B4galt7, B930094E09Rik,
B9d1, B9d2, Babam2, Bacc1, Bace1, Bace2, Bag2, Bag4, Bag5, Bag6, Bahcc1, Bahd1, Baiap2, Baiap2l2, Baiap3, Bak1, Bambi, Banf1, Banp, Bap1, Barhl1, Barhl2, Barx2, Basp1, Batf,
Batf2, Baz1a, Baz2b, Bbc3, Bbip1, Bbof1, Bbs10, Bbs12, Bbs5, Bbs9, Bbx, BC016579, BC024139, BC025920, BC034090, BC048507, BC049762, BC051142, BC106179, Bcam, Bcan, Bcap29, Bcap31, Bcar3, Bcas1,
Bcas2, Bcas3, Bcat1, Bcat2, Bccip, Bckdha, Bckdhb, Bcl11a, Bcl11b, Bcl2, Bcl2l1, Bcl2l11, Bcl2l12, Bcl2l13, Bcl3, Bcl6, Bcl7a, Bcl7b, Bcl7c, Bcl9, Bcl9l, Bclaf3, Bcor, Bcorl1, Bcr,
Bcs1l, Bdh1, Bdkrb1, Bdnf, Bdp1, Bean1, Becn1, Begain, Bend3, Bend4, Bend5, Bend6, Bend7, Best1, Bet1, Bex3, Bfar, Bfsp1, Bhlhb9, Bhlhe40, Bhlhe41, Bhmt2, Bicc1, Bicd1, Bicd2,
Bicdl1, Bid, Bik, Bin2, Birc2, Birc3, Birc5, Birc6, Birc7, Bivm, Blcap, Blm, Bloc1s1, Bloc1s2, Bloc1s3, Bloc1s4, Bloc1s5, Bltp1, Bltp3a, Blvra, Bmal2, Bmf, Bmi1, Bmp1, Bmp2,
Bmp2k, Bmp6, Bmp7, Bmp8a, Bmp8b, Bmper, Bmpr1a, Bmpr1b, Bmpr2, Bms1, Bnc1, Bnc2, Bnip3, Bod1, Bod1l, Bok, Bola1, Bola2, Bola3, Boll, Bop1, Borcs7, Bphl, Bpi, Bpifb1,
Bpifb2, Bpifb3, Bpnt1, Bptf, Braf, Brca1, Brca2, Brcc3, Brd1, Brd10, Brd2, Brd3, Brd4, Brd7, Brd9, Brdt, Brf2, Bri3, Bri3bp, Brinp2, Brip1, Brix1, Brk1, Brme1, Brms1,
Brox, Brpf3, Brsk2, Brwd1, Bscl2, Bsg, Bsn, Bsnd, Bspry, Bst1, Btbd10, Btbd16, Btbd18, Btbd2, Btbd3, Btbd6, Btbd7, Btbd8, Btc, Btf3, Btf3l4, Btg3, Btnl9, Bub1b, Bud13,
Bud23, Bud31, Bysl, Bzw1, C130032M10Rik, C130050O18Rik, C1d, C1galt1, C1galt1c1, C1qa, C1qbp, C1ql2, C1ql4, C1qtnf1, C1qtnf12, C1qtnf2, C1qtnf4, C1rb, C1rl, C2, C2cd3, C2cd4c, C2cd4d, C2cd5, C4b,
C8b, C8g, Ca11, Ca12, Ca13, Ca14, Ca2, Ca4, Ca6, Ca7, Ca8, Ca9, Cab39, Cab39l, Cabcoco1, Cabin1, Cables1, Cabp1, Cabp2, Cabp7, Cabyr, Cacfd1, Cacna1a, Cacna1b, Cacna1c,
Cacna1d, Cacna1e, Cacna1g, Cacna1h, Cacna1i, Cacna1s, Cacna2d1, Cacna2d2, Cacna2d3, Cacna2d4, Cacnb2, Cacnb3, Cacnb4, Cacng1, Cacng2, Cacng3, Cacng4, Cacng5, Cacng6, Cacng7, Cacng8, Cactin, Cacul1, Cacybp, Cad,
Cadm1, Cadm2, Cadm4, Cadps2, Cage1, Calb2, Calcb, Calcoco1, Calcoco2, Cald1, Calhm2, Calm1, Calm2, Calm3, Caln1, Calr, Calr3, Calu, Camk1, Camk1d, Camk2a, Camk2b, Camk2d, Camk2n2, Camk4,
Camkk1, Camkk2, Camkmt, Camkv, Camsap1, Camsap2, Camta1, Camta2, Cand1, Cant1, Canx, Cap2, Capn1, Capn10, Capn12, Capn15, Capn2, Capn3, Capn5, Capns1, Caprin1, Caprin2, Capstert, Capza1, Capza3,
Capzb, Card10, Card14, Card9, Carf, Carhsp1, Carinh, Carm1, Carmil1, Carmil3, Carnmt1, Carns1, Cars1, Cartpt, Casc3, Casd1, Cask, Caskin1, Casp2, Casp6, Casp7, Casp8ap2, Casp9, Casr, Cast,
Castor2, Casz1, Cat, Catsper1, Catsper2, Catsper4, Catspere2, Catsperz, Cav1, Cav2, Cbarp, Cbfa2t2, Cbfa2t3, Cbfb, Cblc, Cbln1, Cbln2, Cbr1b, Cbr2, Cbr3, Cbr4, Cbs, Cbx1, Cbx2, Cbx4,
Cbx5, Cbx6, Cbx7, Cbx8, Cc2d1a, Cc2d1b, Cc2d2a, Ccbe1, Ccdc102a, Ccdc106, Ccdc107, Ccdc12, Ccdc120, Ccdc122, Ccdc124, Ccdc125, Ccdc127, Ccdc136, Ccdc137, Ccdc138, Ccdc146, Ccdc148, Ccdc149, Ccdc150, Ccdc157,
Ccdc158, Ccdc162, Ccdc169, Ccdc17, Ccdc170, Ccdc171, Ccdc172, Ccdc174, Ccdc18, Ccdc180, Ccdc181, Ccdc186, Ccdc190, Ccdc191, Ccdc24, Ccdc28b, Ccdc3, Ccdc30, Ccdc33, Ccdc34, Ccdc38, Ccdc40, Ccdc43, Ccdc47, Ccdc50,
Ccdc51, Ccdc57, Ccdc59, Ccdc6, Ccdc61, Ccdc62, Ccdc63, Ccdc66, Ccdc68, Ccdc69, Ccdc71, Ccdc73, Ccdc74a, Ccdc85a, Ccdc85c, Ccdc88a, Ccdc88c, Ccdc9, Ccdc90b, Ccdc91, Ccdc92, Ccdc92b, Ccdc93, Ccdc97, Ccdc9b,
Ccer1, Ccin, Cckbr, Ccl1, Ccl17, Ccl25, Ccl27a, Ccl28, Ccm2, Ccn2, Ccn3, Ccn4, Ccn5, Ccna1, Ccna2, Ccnb1, Ccnb1ip1, Ccnb2, Ccnc, Ccnd2, Ccnd3, Ccndbp1, Ccne1, Ccne2, Ccnf,
Ccng1, Ccnh, Ccnj, Ccnjl, Ccnk, Ccnl1, Ccnl2, Ccnq, Ccnt1, Ccnyl1, Ccpg1, Ccr10, Ccr4, Ccs, Ccser1, Cct2, Cct3, Cct4, Cct5, Cct6b, Cct7, Cct8, Ccz1, Cd151, Cd164,
Cd164l2, Cd1d1, Cd200, Cd200r1, Cd22, Cd248, Cd24a, Cd274, Cd276, Cd2ap, Cd300e, Cd320, Cd34, Cd37, Cd44, Cd47, Cd55, Cd55b, Cd59a, Cd6, Cd63, Cd7, Cd74, Cd79a, Cd82,
Cd83, Cd8a, Cd8b1, Cd9, Cda, Cdadc1, Cdan1, Cdc123, Cdc14a, Cdc14b, Cdc16, Cdc20, Cdc20b, Cdc25a, Cdc25b, Cdc25c, Cdc26, Cdc27, Cdc34, Cdc37, Cdc37l1, Cdc40, Cdc42, Cdc42bpa, Cdc42bpb,
Cdc42bpg, Cdc42ep1, Cdc42ep3, Cdc42ep4, Cdc42se1, Cdc45, Cdc50b, Cdc5l, Cdc6, Cdc7, Cdc73, Cdca2, Cdca3, Cdca5, Cdca7, Cdca7l, Cdca8, Cdcp1, Cdh1, Cdh11, Cdh13, Cdh15, Cdh18, Cdh2, Cdh23,
Cdh24, Cdh3, Cdh4, Cdh5, Cdh7, Cdhr1, Cdhr3, Cdhr4, Cdhr5, Cdin1, Cdiptos, Cdk1, Cdk10, Cdk11b, Cdk12, Cdk14, Cdk18, Cdk19, Cdk20, Cdk2ap1, Cdk4, Cdk5r2, Cdk5rap1, Cdk6, Cdk7,
Cdk8, Cdk9, Cdkal1, Cdkl1, Cdkl2, Cdkl3, Cdkl5, Cdkn1b, Cdkn1c, Cdkn2a, Cdkn2c, Cdkn2d, Cdnf, Cdo1, Cdpf1, Cdr2, Cds1, Cdt1, Cdv3, Cdx1, Cdx2, Cdyl, Cdyl2, Cebpa, Cebpb,
Cebpd, Cebpg, Cebpz, Cebpzos, Cecr2, Cela2a, Celf1, Celf2, Celf5, Celf6, Celsr1, Celsr2, Celsr3, Cemip, Cemip2, Cenatac, Cenpa, Cenpb, Cenpf, Cenpk, Cenpl, Cenpm, Cenpn, Cenpo, Cenps,
Cenpu, Cenpv, Cenpx, Cep104, Cep112, Cep120, Cep126, Cep128, Cep131, Cep135, Cep152, Cep162, Cep164, Cep170, Cep170b, Cep19, Cep192, Cep20, Cep250, Cep290, Cep350, Cep44, Cep55, Cep57, Cep57l1,
Cep63, Cep68, Cep76, Cep83, Cep85l, Cep89, Cep95, Cep97, Cept1, Cercam, Cerk, Cerkl, Cers1, Cers2, Cers3, Cers5, Cers6, Cetn3, Cetn4, Cfap100, Cfap119, Cfap157, Cfap184, Cfap206, Cfap20dc,
Cfap210, Cfap251, Cfap298, Cfap299, Cfap36, Cfap410, Cfap45, Cfap46, Cfap52, Cfap53, Cfap54, Cfap58, Cfap69, Cfap70, Cfap74, Cfap77, Cfap97, Cfdp1, Cfl2, Cflar, Cftr, Cgas, Cggbp1, Cgn, Cgnl1,
Cgref1, Cgrrf1, Ch25h, Chac1, Chac2, Chad, Chadl, Chaf1a, Chaf1b, Champ1, Chchd1, Chchd5, Chchd6, Chchd7, Chd1, Chd1l, Chd3, Chd5, Chd6, Chd7, Chd8, Chd9, Chdh, Chek1, Chek2,
Chfr, Chga, Chic1, Chic2, Chka, Chkb, Chmp2a, Chmp3, Chmp4c, Chmp5, Chmp6, Chmp7, Chn1, Chn2, Chodl, Chordc1, Chp1, Chpf, Chpf2, Chpt1, Chrac1, Chrd, Chrdl1, Chrdl2, Chrm2,
Chrm3, Chrna1, Chrna3, Chrna4, Chrna9, Chrnb2, Chrnb4, Chrnd, Chrne, Chrng, Chst10, Chst11, Chst13, Chst15, Chst2, Chst3, Chst5, Chst8, Chst9, Chsy1, Chsy3, Chtf18, Chtf8, Chtop, Chuk,
Churc1, Ciao1, Ciapin1, Ciart, Cib1, Cib2, Cibar1, Cic, Cidea, Cidec, Cilk1, Cilp2, Cimap1d, Cimap2, Cimip2a, Cimip2b, Cimip2c, Cimip3, Cimip5, Cinp, Cip2a, Cipc, Cirbp, Cirsr, Cisd1,
Cisd2, Cisd3, Cit, Cited1, Cited2, Ciz1, CK137956, Ckap2, Ckap2l, Ckap4, Ckap5, Ckb, Cklf, Cks2, Clasp1, Clasrp, Clba1, Clcc1, Clcf1, Clcn2, Clcn3, Clcn5, Clcn6, Clcn7, Clcnka,
Cldn10, Cldn11, Cldn12, Cldn14, Cldn15, Cldn18, Cldn19, Cldn22, Cldn23, Cldn34c1, Cldn6, Cldn7, Clec2l, Clec4g, Clic1, Clic3, Clic5, Clint1, Clip1, Clip3, Clk1, Clk2, Clk3, Cln3, Cln6,
Cln8, Clns1a, Clock, Clp1, Clpb, Clpp, Clpsl2, Clptm1l, Clspn, Clstn1, Clstn2, Clstn3, Clta, Cltb, Cltc, Clu, Cluh, Clvs2, Clybl, Cmc1, Cmc2, Cmc4, Cmip, Cmklr1, Cmpk1,
Cmtm1, Cmtm2b, Cmtm7, Cmtm8, Cmtr1, Cmtr2, Cmya5, CN725425, Cnbd2, Cndp2, Cnep1r1, Cnga3, Cnih2, Cnih3, Cnih4, Cnksr1, Cnksr2, Cnn3, Cnnm3, Cnnm4, Cnot11, Cnot12, Cnot2, Cnot3, Cnot4,
Cnot6l, Cnot7, Cnot8, Cnp, Cnppd1, Cnpy1, Cnpy2, Cnpy3, Cnpy4, Cnr1, Cnst, Cntd1, Cntfr, Cntln, Cntn2, Cntn4, Cntn5, Cntnap2, Cntnap3, Cntnap4, Cntrl, Cntrob, Coa3, Coa4, Coa5,
Coa6, Coa7, Coa8, Cobl, Cobll1, Cog1, Cog2, Cog4, Cog5, Cog6, Cog8, Col11a2, Col12a1, Col13a1, Col16a1, Col17a1, Col18a1, Col19a1, Col1a1, Col1a2, Col23a1, Col25a1, Col26a1, Col27a1, Col2a1,
Col4a1, Col4a2, Col4a3, Col4a4, Col5a1, Col5a3, Col6a1, Col6a2, Col6a5, Col6a6, Col7a1, Col8a1, Col8a2, Col9a2, Col9a3, Colec12, Commd1, Commd10, Commd1b, Commd2, Commd3, Commd5, Commd6, Commd7, Commd8,
Comp, Comt, Cop1, Copa, Copb1, Copb2, Cope, Copg1, Copg2, Coprs, Cops4, Cops7b, Cops8, Copz1, Copz2, Coq10b, Coq2, Coq4, Coq5, Coq6, Coq8a, Coq8b, Coq9, Corin, Coro1a,
Coro1b, Coro1c, Coro2a, Coro2b, Coro6, Coro7, Cox10, Cox15, Cox16, Cox17, Cox19, Cox4i1, Cox4i2, Cox5b, Cox5b-ps, Cox6a1, Cox6c, Cox7a2l, Cox7b2, Cox8b, Cox8c, Coxfa4, Coxfa4l2, Coxfa4l3, Cpap,
Cpe, Cpeb1, Cpeb2, Cpeb3, Cped1, Cplane1, Cplane2, Cplx1, Cpm, Cpne1, Cpne2, Cpne5, Cpne6, Cpne7, Cpne8, Cpne9, Cpped1, Cpq, Cpsf1, Cpsf2, Cpsf3, Cpsf4, Cpsf4l, Cpsf6, Cpt1a,
Cptp, Cpxm1, Cpxm2, Cpz, Cr2, Crabp1, Cracd, Cracdl, Cracr2a, Cracr2b, Cramp1, Crat, Crb2, Crbn, Crcp, Creb1, Creb3, Creb3l1, Crebl2, Crebzf, Creld1, Creld2, Crem, Crhr1, Crhr2,
Crip2, Cript, Cripto, Crispld2, Crk, Crlf1, Crlf2, Crlf3, Crls1, Crmp1, Crocc, Crot, Crtac1, Crtc1, Crtc2, Cry1, Cryaa, Cryab, Cryba2, Crybb3, Crybg1, Crybg2, Crygc, Crygd, Cryge,
Crygn, Cryl1, Crym, Cryz, Cryzl1, Cs, Csad, Csdc2, Cse1l, Csf1, Csf2, Csf2ra, Csf3r, Csgalnact1, Csgalnact2, Csmd1, Csmd2, Csnk1a1, Csnk1d, Csnk1e, Csnk1g1, Csnk1g2, Csnk2a1, Csnk2a2, Csnk2b,
Cspg4, Cspg5, Cspp1, Csrnp2, Csrnp3, Csrp2, Cstad, Cstf2, Cstf3, Ctbp1, Ctbp2, Ctbs, Ctcf, Ctdp1, Ctdsp1, Ctdspl, Ctdspl2, Ctf2, Cth, Cthrc1, Ctnna2, Ctnna3, Ctnnal1, Ctnnb1, Ctnnbip1,
Ctnnbl1, Ctnnd1, Ctnnd2, Ctns, Ctps1, Ctps2, Ctr9, Ctsa, Ctsb, Ctsc, Ctsd, Ctsh, Ctsl, Ctso, Ctsz, Cttn, Cttnbp2, Cttnbp2nl, Ctu2, Ctxnd1, Cuedc1, Cuedc2, Cul1, Cul2, Cul3,
Cul4a, Cul5, Cul7, Cul9, Cutal, Cutc, Cux1, Cux2, Cwc22, Cwc25, Cwc27, Cwh43, Cx3cl1, Cxadr, Cxcl14, Cxcl2, Cxcr4, Cxxc4, Cxxc5, Cyb561, Cyb561d1, Cyb561d2, Cyb5b, Cyb5d1, Cyb5d2,
Cyb5r1, Cyb5r2, Cyb5r3, Cyb5rl, Cyba, Cybc1, Cybrd1, Cycs, Cyfip1, Cyfip2, Cygb, Cyp1a1, Cyp1b1, Cyp24a1, Cyp26a1, Cyp26b1, Cyp27a1, Cyp2ab1, Cyp2r1, Cyp2s1, Cyp2t4, Cyp2u1, Cyp2w1, Cyp39a1, Cyp46a1,
Cyp4f17, Cyp51, Cyp7b1, Cyren, Cyria, Cyrib, Cys1, Cysrt1, Cystm1, Cyth1, Cyth2, Cyth3, Cyyr1, D030025P21Rik, D130043K22Rik, D17H6S53E, D2hgdh, D330020A13Rik, D3Ertd751e, D430019H16Rik, D430041D05Rik, D5Ertd579e, D630036H23Rik, D630044L22Rik, D630045J12Rik,
D7Ertd443e, D930020B18Rik, D930048N14Rik, Daam2, Dab1, Dab2, Dab2ip, Dact1, Dag1, Dagla, Daglb, Dalrd3, Dao, Dap, Dap3, Dapk1, Dapk2, Dapk3, Dapl1, Dapp1, Dars2, Daxx, Dazap1, Dazap2, Dazl,
Dbi, Dbil5, Dbn1, Dbndd1, Dbndd2, Dbnl, Dbp, Dbr1, Dcaf1, Dcaf10, Dcaf11, Dcaf13, Dcaf17, Dcaf5, Dcaf6, Dcaf8, Dcakd, Dcbld1, Dcc, Dcdc2a, Dcdc2c, Dchs1, Dchs2, Dclk1, Dclk2,
Dclre1a, Dclre1b, Dclre1c, Dcp1a, Dcp1b, Dcp2, Dcps, Dcst1, Dctd, Dctn1, Dctn3, Dctn4, Dctn5, Dctn6, Dcun1d1, Dcun1d3, Dcun1d5, Dcxr, Dda1, Ddah1, Ddb1, Ddb2, Ddc, Ddhd1, Ddhd2,
Ddit4, Ddit4l, Ddn, Ddost, Ddr1, Ddr2, Ddrgk1, Ddt, Ddx10, Ddx17, Ddx18, Ddx19a, Ddx19b, Ddx20, Ddx21, Ddx23, Ddx25, Ddx27, Ddx31, Ddx39a, Ddx42, Ddx46, Ddx47, Ddx50, Ddx51,
Ddx54, Ddx55, Ddx56, Ddx6, Deaf1, Decr1, Decr2, Def6, Def8, Defb42, Degs1, Degs2, Dek, Dele1, Dennd10, Dennd11, Dennd1a, Dennd1b, Dennd2a, Dennd2c, Dennd2d, Dennd3, Dennd4b, Dennd5a, Dennd5b,
Dennd6b, Denr, Depdc1a, Depdc1b, Depdc5, Deptor, Dera, Derl2, Derpc, Des, Desi1, Desi2, Det1, Deup1, Dexi, Dffb, Dgat2, Dgcr6, Dgcr8, Dgka, Dgkd, Dgkg, Dgkh, Dgki, Dgkk,
Dgkq, Dgkz, Dglucy, Dguok, Dhdh, Dhfr, Dhh, Dhodh, Dhps, Dhrs1, Dhrs11, Dhrs13, Dhrs7, Dhtkd1, Dhx16, Dhx29, Dhx30, Dhx32, Dhx33, Dhx34, Dhx35, Dhx37, Dhx40, Dhx57, Dhx58,
Dhx8, Dhx9, Diaph1, Diaph2, Diaph3, Dicer1, Dido1, Dimt1, Dio3, Dip2a, Dip2b, Dipk1a, Dipk1b, Dipk1c, Dipk2a, Diras1, Dis3l, Dis3l2, Disc1, Disp1, Disp2, Disp3, Dixdc1, Dkk2, Dkk3,
Dkkl1, Dlat, Dlc1, Dlec1, Dleu7, Dlg1, Dlg2, Dlg3, Dlg4, Dlg5, Dlgap1, Dlgap2, Dlgap3, Dlgap4, Dlk1, Dlk2, Dll1, Dll3, Dlx1, Dlx2, Dlx4, Dlx6, Dmac1, Dmac2l, Dmap1,
Dmbx1, Dmd, Dmgdh, Dmkn, Dmpk, Dmrta1, Dmrta2, Dmrtb1, Dmrtc2, Dmtf1, Dmtn, Dmxl1, Dmxl2, Dna2, Dnaaf1, Dnaaf10, Dnaaf19, Dnaaf5, Dnaaf6, Dnah1, Dnah10, Dnah6, Dnah7c, Dnai1, Dnai4,
Dnai7, Dnaja1, Dnaja2, Dnaja3, Dnaja4, Dnajb11, Dnajb12, Dnajb14, Dnajb2, Dnajb3, Dnajb4, Dnajb5, Dnajb6, Dnajc1, Dnajc11, Dnajc14, Dnajc15, Dnajc17, Dnajc18, Dnajc19, Dnajc2, Dnajc21, Dnajc24, Dnajc25, Dnajc27,
Dnajc3, Dnajc5, Dnajc5g, Dnajc6, Dnajc8, Dnal1, Dnal4, Dnali1, Dnase1l2, Dnase2a, Dnd1, Dnhd1, Dnlz, Dnm1, Dnm2, Dnmt1, Dnmt3a, Dnmt3b, Dnmt3l, Dnpep, Dnttip1, Dnttip2, Doc2a, Doc2b, Doc2g,
Dock10, Dock11, Dock2, Dock3, Dock4, Dock5, Dock6, Dock7, Dock8, Dock9, Dohh, Dok2, Dok4, Dok6, Dok7, Dolk, Dolpp1, Donson, Dop1a, Dot1l, Dpagt1, Dpcd, Dpep3, Dpf1, Dpf2,
Dph1, Dph3, Dph5, Dph6, Dph7, Dpm1, Dpm3, Dpp10, Dpp4, Dpp6, Dpp8, Dpp9, Dpy19l1, Dpy19l3, Dpy19l4, Dpy30, Dpyd, Dpysl2, Dpysl3, Dr1, Dram1, Dram2, Drap1, Draxin, Drc1,
Drc10, Drc11l, Drc2, Drc3, Drc8, Drd1, Drd2, Drd4, Drd5, Drg1, Drg2, Drgx, Drosha, Dsc3, Dscam, Dscaml1, Dscc1, Dsel, Dsg2, Dsn1, Dsp, Dst, Dstyk, Dtl, Dtnb,
Dtwd1, Dtwd2, Dtx1, Dtx2, Dtymk, Duoxa1, Dus1l, Dus2, Dus4l, Dusp1, Dusp10, Dusp11, Dusp12, Dusp13, Dusp14, Dusp15, Dusp16, Dusp18, Dusp2, Dusp22, Dusp26, Dusp28, Dusp3, Dusp4, Dusp7,
Dusp8, Dusp9, Dut, Dux, Duxf3, Dvl1, Dvl2, Dvl3, Dxo, Dync1h1, Dync1i1, Dync1i2, Dync2h1, Dync2i1, Dync2li1, Dynll2, Dynlrb1, Dynlt1, Dynlt2b, Dyrk1a, Dyrk1b, Dyrk2, Dyrk3, Dysf, Dzank1,
Dzip1, Dzip1l, Dzip3, E030030I06Rik, E130114P18Rik, E130116L18Rik, E230025N22Rik, E2f1, E2f2, E2f3, E2f5, E2f6, E2f7, E2f8, Eaf1, Eaf2, Eapp, Ears2, Ebag9, Ebf1, Ebf2, Ebf3, Ebf4, Ecd, Ece1,
Ece2, Ecel1, Ech1, Echdc1, Echdc2, Echdc3, Eci1, Eci2, Eci3, Ecpas, Ecsit, Ect2, Eda, Edc4, Eddm3b, Edem2, Edem3, Edf1, Edil3, Edn2, Edn3, Edrf1, Eea1, Eed, Eef1a1,
Eef1akmt2, Eef1akmt3, Eef1akmt4, Eef1b2, Eef1d, Eef1g, Eef2k, Eef2kmt, Eefsec, Eeig1, Eeig2, Eepd1, Efcab11, Efcab12, Efcab14, Efcab3, Efcab6, Efcab9, Efcc1, Efemp1, Efemp2, Efhd1, Efhd2, Efna1, Efna2,
Efna3, Efna5, Efnb2, Efnb3, Efr3a, Efs, Eftud2, Egf, Egfem1, Egfl7, Egflam, Egfr, Egln1, Egln2, Egr1, Egr2, Ehbp1, Ehbp1l1, Ehd1, Ehd3, Ehd4, Ehf, Ehhadh, Ehmt1, Ehmt2,
Ei24, Eid1, Eid2, Eif1, Eif1a, Eif1ad, Eif1b, Eif2a, Eif2ak1, Eif2ak4, Eif2b2, Eif2b3, Eif2b4, Eif2b5, Eif2s3x, Eif3b, Eif3f, Eif3j1, Eif3l, Eif4a1, Eif4a2, Eif4a3, Eif4a3l1, Eif4e2, Eif4e3,
Eif4ebp1, Eif4ebp2, Eif4enif1, Eif4g1, Eif4g2, Eif4g3, Eif4h, Eif5, Eif5b, Eif6, Elac1, Elac2, Elapor1, Elapor2, Elavl1, Elavl2, Elavl3, Elavl4, Elf1, Elf2, Elf3, Elf5, Elfn1, Elfn2, Elk1,
Elk3, Elk4, Elmo1, Elmo2, Elmo3, Elmod1, Elmod2, Elmod3, Eln, Eloc, Elovl1, Elovl2, Elovl4, Elovl5, Elovl7, Elp1, Elp2, Elp4, Elp5, Elp6, Emc1, Emc10, Emc2, Emc3, Emc6,
Emc7, Emc8, Emc9, Emd, Eme2, Emg1, Emid1, Emilin1, Emilin2, Emilin3, Eml2, Eml3, Eml6, Emp2, Emx2, Enah, Enc1, Endog, Endov, Eng, Engase, Enkd1, Enkur, Eno1, Eno2,
Eno3, Eno4, Enoph1, Enox2, Enpp1, Enpp4, Enpp5, Entpd3, Entpd5, Entpd6, Entpd7, Entpd8, Entr1, Entrep1, Entrep3, Eny2, Eogt, Eomes, Ep300, Ep400, Epas1, Epb41, Epb41l1, Epb41l3, Epb41l4a,
Epb41l4b, Epc1, Epc2, Epg5, Epha10, Epha2, Epha5, Epha7, Epha8, Ephb2, Ephb3, Ephb4, Ephb6, Ephx1, Ephx2, Ephx3, Ephx4, Epm2a, Epm2aip1, Epn1, Epn2, Epn3, Epo, Eprs1, Eps15l1,
Eps8, Eps8l2, Eral1, Erap1, Eras, Erbb2, Erbb3, Erbin, Erc1, Erc2, Ercc2, Ercc3, Ercc4, Ercc5, Ercc6l2, Ercc8, Ereg, Erfe, Erg28, Ergic1, Ergic2, Ergic3, Erh, Eri1, Eri2,
Eri3, Erich1, Erich2, Erlin1, Erlin2, Erln, Ermp1, Ero1a, Ero1b, Erp29, Esam, Esco1, Esd, Esf1, Espl1, Espn, Espnl, Esr1, Esr2, Esrp2, Esrra, Esrrb, Esrrg, Ess2, Esyt1,
Esyt2, Etfa, Etfb, Etfbkmt, Etfdh, Etfrf1, Etl4, Etnk1, Etnk2, Ets1, Ets2, Etv3, Etv4, Etv5, Etv6, Eva1a, Eva1b, Eva1c, Evc2, Evi5, Evi5l, Evl, Evpl, Exd1, Exd2,
Exo1, Exoc1, Exoc2, Exoc3, Exoc4, Exoc5, Exoc6b, Exoc7, Exoc8, Exog, Exosc10, Exosc2, Exosc3, Exosc4, Exosc5, Exosc7, Exosc8, Exosc9, Ext1, Ext2, Extl1, Extl2, Extl3, Eya1, Eya3,
Eya4, Ezh1, Ezh2, Ezr, F2r, F2rl2, F3, F5, Fa2h, Faah, Faap100, Faap20, Faap24, Fabp3, Fabp5, Fads2, Fads3, Fads6, Faf1, Fah, Fahd1, Fahd2a, Faim, Fam107b, Fam110a,
Fam110b, Fam111a, Fam114a1, Fam117b, Fam120b, Fam124a, Fam131a, Fam131b, Fam131c, Fam133b, Fam135a, Fam135b, Fam13a, Fam13b, Fam13c, Fam149a, Fam149b, Fam161a, Fam161b, Fam162a, Fam162b, Fam163b, Fam167a, Fam168a, Fam168b,
Fam169a, Fam169b, Fam171a1, Fam171a2, Fam171b, Fam174c, Fam178b, Fam180a, Fam181a, Fam184a, Fam186a, Fam187b, Fam193a, Fam199x, Fam20a, Fam20b, Fam20c, Fam217b, Fam219b, Fam220a, Fam221b, Fam222a, Fam222b, Fam227b, Fam228a,
Fam229a, Fam229b, Fam234a, Fam234b, Fam240a, Fam241b, Fam25a, Fam3a, Fam3c, Fam43a, Fam47e, Fam50a, Fam53a, Fam53b, Fam53c, Fam72a, Fam76a, Fam76b, Fam78a, Fam78b, Fam81a, Fam89a, Fam89b, Fam90a1b, Fam98a,
Fam98b, Fam98c, Fan1, Fanca, Fancb, Fancc, Fancd2, Fancd2os, Fance, Fanci, Fancl, Fank1, Far1, Far2, Farp1, Farsa, Farsb, Fas, Fasn, Fastk, Fastkd1, Fastkd3, Fat1, Fat4, Fau,
Faxc, Fbf1, Fbh1, Fblim1, Fbln1, Fbln2, Fbln7, Fbn1, Fbn2, Fbp1, Fbrsl1, Fbxl13, Fbxl14, Fbxl16, Fbxl17, Fbxl18, Fbxl2, Fbxl20, Fbxl22, Fbxl3, Fbxl5, Fbxl6, Fbxl7, Fbxl8, Fbxl9,
Fbxo10, Fbxo11, Fbxo17, Fbxo21, Fbxo22, Fbxo24, Fbxo25, Fbxo27, Fbxo3, Fbxo30, Fbxo31, Fbxo33, Fbxo34, Fbxo39, Fbxo40, Fbxo41, Fbxo43, Fbxo45, Fbxo5, Fbxo6, Fbxo7, Fbxw11, Fbxw17, Fbxw2, Fbxw4,
Fbxw5, Fbxw7, Fbxw9, Fcer1g, Fcf1, Fcgr3, Fcgrt, Fcho1, Fchsd1, Fchsd2, Fcmr, Fcor, Fdft1, Fdps, Fdxacb1, Fdxr, Fech, Fem1b, Fem1c, Fen1, Fer1l4, Fermt1, Fermt2, Fermt3, Ferry3,
Fes, Fetub, Fezf1, Ffar2, Ffar4, Fgd1, Fgd2, Fgd3, Fgd4, Fgd5, Fgd6, Fgf1, Fgf11, Fgf12, Fgf13, Fgf15, Fgf18, Fgf2, Fgf20, Fgf21, Fgf22, Fgf3, Fgf4, Fgf5, Fgf8,
Fgf9, Fgfr1, Fgfr1op2, Fgfr2, Fgfr3, Fgfrl1, Fgg, Fggy, Fgl2, Fh1, Fhad1, Fhdc1, Fhip1b, Fhip2a, Fhip2b, Fhit, Fhl1, Fhl2, Fhl3, Fhl4, Fhod1, Fhod3, Fibcd1, Fibp, Figla,
Fign, Fignl1, Filip1, Filip1l, Fip1l1, Fis1, Fiz1, Fkbp10, Fkbp1a, Fkbp3, Fkbp4, Fkbp5, Fkbp6, Fkbp7, Fkbp8, Fli1, Flii, Flna, Flnb, Flnc, Flot1, Flot2, Flrt2, Flrt3, Flt1,
Flt3, Flt3l, Flvcr1, Flywch1, Flywch2, Fmn1, Fmn2, Fmnl1, Fmnl3, Fmo5, Fmr1, Fn1, Fn3k, Fn3krp, Fnbp1, Fnbp4, Fndc10, Fndc3a, Fndc3b, Fndc4, Fndc5, Fndc7, Fnip2, Fnta, Fntb,
Focad, Fosl2, Foxa1, Foxa2, Foxa3, Foxb2, Foxc1, Foxd1, Foxd2, Foxe1, Foxf1, Foxf2, Foxi3, Foxj1, Foxj2, Foxj3, Foxk2, Foxl1, Foxl2, Foxl3, Foxm1, Foxn1, Foxn3, Foxn4, Foxo1,
Foxo3, Foxo6, Foxp1, Foxp2, Foxp4, Foxq1, Foxr1, Foxred1, Foxred2, Foxs1, Fpgs, Fpgt, Fra10ac1, Fras1, Frat1, Frem3, Frg2f1, Frmd4a, Frmd4b, Frmd5, Frmd8, Frmpd1, Frmpd4, Frrs1l, Frs2,
Frs3, Fry, Fryl, Frzb, Fscn1, Fscn2, Fsd1, Fsd1l, Fsip2, Fst, Fstl1, Fstl3, Fth1, Fthl17f, Fto, Ftsj3, Fubp1, Fubp3, Fuca1, Fuom, Furin, Fut1, Fut2b, Fut4, Fut7,
Fut8, Fut9, Fuz, Fv1, Fxn, Fxr1, Fxr2, Fxyd1, Fxyd5, Fyb1, Fyb2, Fyco1, Fyn, Fyttd1, Fzd1, Fzd3, Fzd4, Fzd6, Fzd8, Fzr1, G0s2, G2e3, G3bp2, G430095P16Rik, G6pc3,
Gaa, Gab2, Gab3, Gabbr2, Gabpb1, Gabra2, Gabra4, Gabra5, Gabrb1, Gabrb3, Gabrd, Gabrg3, Gabrq, Gabrr1, Gad1, Gad2, Gadd45a, Gadd45g, Gadd45gip1, Gak, Gal, Gal3st1, Gal3st3, Gal3st4, Gale,
Galk1, Galk2, Galnt1, Galnt10, Galnt11, Galnt13, Galnt14, Galnt15, Galnt16, Galnt17, Galnt2, Galnt6, Galnt9, Galp, Galr1, Galr2, Galr3, Galt, Gamt, Gan, Gapdh, Gapvd1, Gar1, Garem1, Garem2,
Garin3, Garin5a, Garnl3, Gars1, Gas2, Gas2l1, Gas7, Gask1a, Gask1b, Gata2, Gata3, Gata3os, Gata3un, Gatad1, Gatad2a, Gatb, Gatc, Gatd1, Gatd3a, Gatm, Gba2, Gbe1, Gbf1, Gbp4, Gbx2,
Gcat, Gcc2, Gcdh, Gcgr, Gchfr, Gckr, Gclm, Gcn1, Gcnt2, Gcnt4, Gcnt7, Gda, Gdap2, Gde1, Gdf1, Gdf10, Gdf5, Gdf6, Gdf7, Gdf9, Gdi1, Gdi2, Gdnf, Gdpd1, Gdpd2,
Gdpd3, Gdpgp1, Gem, Gemin2, Gemin4, Gemin5, Gemin6, Gemin7, Gemin8, Gen1, Get1, Get4, Gfer, Gfm1, Gfm2, Gfod1, Gfpt1, Gfpt2, Gfra1, Gfra2, Gfra3, Gfra4, Gga2, Gga3, Ggact
